Organism: Homo sapiens
Source: Alliance of Genome Resources disease annotations
Evidence codes: IAGP association of genotype and phenotype; IEA electronic annotation

Associated genes (1):
- SUOX: implicated, IAGP | implicated via orthology, IEA based on shop (Dme)

Disease: isolated sulfite oxidase deficiency
An inherited metabolic disorder characterized by increased sulfite in the urine with markedly decreased inorganic sulfate excretion and resulting in variable phenotypes ranging from severe early onset disease to late-onset, milder disease that has material basis in homozygous or compound heterozygous mutation in SUOX on 12q13.2.
Identifier: DOID:0111270
Synonyms: sulfite oxidase deficiency; sulfocysteinuria; SUOX-RELATED DISORDER
Parent terms: is a autosomal recessive disease; is a amino acid metabolic disorder
